Gene set: protein export from nucleus (GO:0006611)
Species: Caenorhabditis elegans
Database: WormEnrichr library Coexpression Predicted GO Biological Process 2018
Set type: genes predicted for the term from their co-expression with genes already linked to it

Genes (200):
tdpt-1, ztf-8, C04B4.2, par-3, rme-2, egg-4, F44E7.4, orc-1, lex-1, pie-1, aos-1, hrpk-1, exo-1, asb-1, cyb-2.2, exos-4.2, kin-4, sdha-2, ima-1, tbc-20, uba-1, F25G6.9, isw-1, wee-1.3, nmy-2,
evl-18, rcor-1, cpar-1, ifet-1, sup-17, fem-3, rpn-1, cgh-1, tim-1, meg-1, rnp-8, mre-11, zipt-7.1, mrp-4, kca-1, C36A4.4, spn-4, cyb-2.1, npp-7, rde-3, rpn-3, cyp-31A3, mrp-7, lst-4, plk-2,
air-1, ced-3, dhhc-6, zwl-1, hcp-1, cyp-31A2, nos-1, T05H10.1, fsn-1, zyg-11, exo-3, tbc-2, dna-2, pbs-4, rict-1, prg-1, Y57A10A.31, dro-1, cpb-3, inx-22, tbcd-1, vha-7, act-2, usip-1, rpt-5,
swah-1, gld-3, sqv-5, mex-6, sun-1, samp-1, rpt-4, drp-1, chl-1, plk-1, pgm-3, msh-6, rga-3, kars-1, rpl-11.1, abi-1, sqv-1, K12D12.5, uba-2, let-99, bath-41, atx-3, cept-2, eif-2A, nasp-2,
oma-2, htp-3, sqv-7, gld-1, nse-4, ran-3, mex-5, mlst-8, apx-1, mut-7, wrn-1, rpn-9, htp-1, pgap-1, eif-2Bdelta, rpn-8, ran-1, hxk-1, rpn-7, chin-1, cdc-48.2, ari-1.4, ufd-3, mei-1, mex-1,
gpd-4, fkb-6, pos-1, acly-2, ooc-3, ima-2, crml-1, zyg-9, erfa-3, rpn-5, hrde-1, puf-8, aka-1, gtf-2H3, puf-5, wago-4, glp-1, vps-26, asfl-1, cas-2, rpt-1, cye-1, hop-1, cdc-25.1, daf-41,
T09F3.2, nfx-1, meg-4, gfat-2, rpn-2, mei-2, ced-2, par-4, rad-51, npp-14, snpc-1.2, ntl-2.2, gpd-1, K04C1.5, sart-3, cpg-2, czw-1, daf-18, him-3, hat-1, pas-7, clk-2, sel-5, cec-10, pigv-1,
vps-35, gld-4, nud-1, C17G10.1, gla-3, tdc-1, C13B9.2, cpg-1, elli-1, F52B5.2, F26F2.7, sep-1, puf-3, fem-2, puf-6, num-1, daz-1, mut-14, cdc-48.1, marc-3, srdf-3, xpf-1, npp-9, pold-1, ife-3
